GO term: miRNA transport
Species: Danio rerio
Database: Gene Ontology annotations
Description: The directed movement of microRNA (miRNA) into, out of or within a cell, or between cells, or within a multicellular organism by means of some agent such as a transporter or pore.
Identifier: GO:1990428
Synonyms: microRNA transport
Parent terms: is a RNA transport
Aspect: biological process
Evidence codes: ISS sequence or structural similarity

Genes annotated directly (1):
- ybx1 (Y box binding protein 1): involved in, ISS
